GO Molecular Function Annotations 2015
Organism: Homo sapiens
Source: Harmonizome

ACVR1B, ACVR2A, ACVR2B, IGSF1, INHA (inhibin binding; Interacting selectively and non-covalently with an inhibin monomer, any of the polypeptides that combine to form activin and inhibin dimers. (Gene Ontology, GO_0034711))
AKR1C1, AKR1C3, AKR1C4 (androsterone dehydrogenase activity; Catalysis of the reaction: NAD(P)+ + androsterone = NAD(P)H + H+ + 5-alpha-androstane-3,17-dione. (Gene Ontology, GO_0047023))
CDH17, SLC15A1 (oligopeptide transmembrane transporter activity; Catalysis of the transfer of oligopeptides from one side of the membrane to the other. (Gene Ontology, GO_0035673))
DHODH, DPYD (dihydroorotate dehydrogenase activity; Catalysis of the reaction: (S)-dihydroorotate + A = AH(2) + orotate. (Gene Ontology, GO_0004152))
HIBADH (3-hydroxyisobutyrate dehydrogenase activity; Catalysis of the reaction: 3-hydroxy-2-methylpropanoate + NAD+ = 2-methyl-3-oxopropanoate + NADH + H+. (Gene Ontology, GO_0008442))
ALDH9A1 (1-pyrroline dehydrogenase activity; Catalysis of the reaction: 1-pyrroline + NAD+ + 2 H2O = 4-aminobutanoate + NADH + 2 H+. (Gene Ontology, GO_0033737))
CRYL1 (l-gulonate 3-dehydrogenase activity; Catalysis of the reaction: L-gulonate + NAD(+) = 3-dehydro-L-gulonate + H(+) + NADH. (Gene Ontology, GO_0050104))
GRK2, GRK3, GRK5, GRK6 (beta-adrenergic receptor kinase activity; Catalysis of the reaction: ATP + beta-adrenergic receptor = ADP + phospho-beta-adrenergic receptor. (Gene Ontology, GO_0047696))
BPNT1, INPP1, INPP5K (inositol bisphosphate phosphatase activity; Catalysis of the reaction: myo-inositol bisphosphate + H2O = myo-inositol phosphate + phosphate. (Gene Ontology, GO_0016312))
PHGDH (phosphoglycerate dehydrogenase activity; Catalysis of the reaction: 3-phosphoglycerate + NAD+ = 3-phosphohydroxypyruvate + NADH + H+. (Gene Ontology, GO_0004617))
CCKBR (cholecystokinin receptor binding; Interacting selectively and non-covalently with a cholecystokinin receptor. (Gene Ontology, GO_0031739))
LRP1 (lipoprotein transporter activity; Enables the directed movement of any conjugated, water-soluble protein in which the nonprotein group consists of a lipid or lipids, into, out of or within a cell, or between cells. (Gene Ontology, GO_0042954))
GXYLT1, GXYLT2, POGLUT1, XYLT1, XYLT2 (udp-xylosyltransferase activity; Catalysis of the transfer of a xylosyl group from UDP-xylose to an acceptor molecule. (Gene Ontology, GO_0035252))
ADAMTS8 (low-affinity phosphate transmembrane transporter activity; Catalysis of the transfer of phosphate from one side of the membrane to the other. In low-affinity transport the transporter is able to bind the solute only if it is present at very high concentrations. (Gene Ontology, GO_0009673))
PITPNA, PITPNC1, PITPNM1, PITPNM3 (phosphatidylinositol transporter activity; Enables the directed movement of phosphatidylinositol into, out of or within a cell, or between cells. Phosphatidylinositol refers to any glycophospholipids with its sn-glycerol 3-phosphate residue is esterified to the 1-hydroxyl group of 1D-myo-inositol. (Gene Ontology, GO_0008526))
EMG1 (rrna (pseudouridine) methyltransferase activity; Catalysis of the transfer of a methyl group from S-adenosyl-L-methionine to a pseudouridine residue in an rRNA molecule. (Gene Ontology, GO_0070037))
SLC19A1, SLC46A1 (methotrexate transporter activity; Enables the directed movement of methotrexate, 4-amino-10-methylformic acid, into, out of or within a cell, or between cells. Methotrexate is a folic acid analogue and a potent competitive inhibitor of dihydrofolate reductase. (Gene Ontology, GO_0015350))
SUGCT (succinate-hydroxymethylglutarate coa-transferase activity; Catalysis of the reaction: (S)-3-hydroxy-3-methylglutarate + succinyl-CoA = 3-hydroxy-3-methyl-glutaryl-CoA + succinate. (Gene Ontology, GO_0047369))
AQP9, SLC18A2, SLC22A16 (amine transmembrane transporter activity; Catalysis of the transfer of amines, including polyamines, from one side of the membrane to the other. Amines are organic compounds that are weakly basic in character and contain an amino (-NH2) or substituted amino group. (Gene Ontology, GO_0005275))
SLC22A13 (nicotinate transporter activity; Enables the directed movement of nicotinate into, out of or within a cell, or between cells. (Gene Ontology, GO_0090416))
ACER1, ACER2 (dihydroceramidase activity; Catalysis of the reaction: a dihydroceramide + H2O = a fatty acid + dihydrosphingosine. (Gene Ontology, GO_0071633))
SLC18A3, SLC22A1 (acetate ester transmembrane transporter activity; Catalysis of the transfer of an acetate ester from one side of the membrane to the other. (Gene Ontology, GO_1901375))
AVP (v1b vasopressin receptor binding; Interacting selectively and non-covalently with a V1B vasopressin receptor. (Gene Ontology, GO_0031895))
COQ2 (4-hydroxybenzoate decaprenyltransferase activity; Catalysis of the reaction: all-trans-decaprenyl diphosphate + 4-hydroxybenzoate = 3-decaprenyl-4-hydroxybenzoate + diphosphate. (Gene Ontology, GO_0002083))
AQP10, AQP3, AQP7, AQP9, SLC14A1, SLC14A2 (urea transmembrane transporter activity; Enables the directed movement of urea cross a membrane into, out of or within a cell, or between cells. Urea is the water soluble compound H2N-CO-NH2. (Gene Ontology, GO_0015204))
UFC1, UFL1 (ufm1 transferase activity; Catalysis of the transfer of UFM1 from one protein to another via the reaction X-UFM1 + Y --> Y-UFM1 + X, where both X-UFM1 and Y-UFM1 are covalent linkages. (Gene Ontology, GO_0071568))
EXO1, EXO5, ISG20, MEIOB, MGME1 (single-stranded dna exodeoxyribonuclease activity; Catalysis of the sequential cleavage of mononucleotides from a free 5' or 3' terminus of a single-stranded DNA molecule. (Gene Ontology, GO_0008297))
ANXA1, ANXA2, ANXA3, SCGB1A1 (phospholipase a2 inhibitor activity; Stops, prevents or reduces the activity of the enzyme phospholipase A2. (Gene Ontology, GO_0019834))
PPIP5K1, PPIP5K2 (diphosphoinositol-pentakisphosphate kinase activity; Catalysis of the reaction: ATP + 1D-myo-inositol 5-diphosphate pentakisphosphate = ADP + 1D-myo-inositol bisdiphosphate tetrakisphosphate. (Gene Ontology, GO_0033857))
BDH1, BDH2 (3-hydroxybutyrate dehydrogenase activity; Catalysis of the reaction: (R)-3-hydroxybutanoate + NAD(+) = acetoacetate + H(+) + NADH. (Gene Ontology, GO_0003858))
